iModulon: NrdR iModulon
Species: Escherichia coli K-12 MG1655
Database: iModulonDB, dataset precise815
Regulator: NrdR
Category: Nucleotide Metabolism
Overlap with the known regulon: precision 100%, recall 67%
Method: independent component analysis of an RNA expression compendium
Expression variance explained: 0.32%

Member genes:
- nrdH (b2673): glutaredoxin-like protein [Post-translational modification, protein turnover,and chaperones]
- nrdI (b2674): dimanganese-tyrosyl radical cofactor maintenance flavodoxin NrdI [Nucleotide transport and metabolism]
- nrdE (b2675): ribonucleoside-diphosphate reductase 2 subunit alpha [Nucleotide transport and metabolism]
- nrdF (b2676): ribonucleoside-diphosphate reductase 2 subunit beta [Nucleotide transport and metabolism]
- nrdG (b4237): anaerobic ribonucleoside-triphosphate reductase activating protein [Post-translational modification, protein turnover,and chaperones]
- nrdD (b4238): anaerobic ribonucleoside-triphosphate reductase [Nucleotide transport and metabolism]
